Therapeutic Target Database, successful target

Drugs by highest clinical status
Approved (orphan drug): SM-101 (antagonist)

Function: Binds to the Fc region of immunoglobulins gamma. Low affinity receptor. By binding to IgG it initiates cellular responses against pathogens and soluble antigens. Promotes phagocytosis of opsonized antigens.
Class: Immunoglobulin
Synonyms: Low affinity immunoglobulin gamma Fc region receptor II-a; IgG Fc receptor II-a; FcRII-a; Fc-gamma-RIIa; Fc-gamma RII-a; FCGR2A1; FCG2A; CDw32 A; CD32 A
Gene: FCGR2A
Target: Immunoglobulin gamma Fc receptor IIA (FCGR2A)
